Organism: Drosophila melanogaster
Source: FlyEnrichr library Anatomy GeneRIF
Set type: genes linked to the term through PubMed papers that mention both

Genes (9):
asf1, ave, Cdk1, cnk, gnu, Hira, Mlh1, png, PolG1

Gene set: fertilized egg
